Transcription factor: PITX3 (paired like homeodomain 3)
Species: Homo sapiens
Database: ChEA3, ARCHS4 co-expression library
Content: the 300 genes whose expression follows the factor's most closely across public RNA-seq samples

Co-expressed genes (300):
ACKR1, AKR1B1P4, KCNJ12, STAC3, ECSCR, EMCN, ATP5MFP6, FITM1, ACTA1, COX6A2, SGCA, MYLK2, ASB10, SYPL2, CACNG1, TMOD4, DUSP13B, DHRS7C, CKM, MYOZ1, KLHL38, ENO3, PYGM, ANKRD23, PGAM2,
FBP2, FHL3, TNNT3, SCN4A, TNNI2, SMTNL1, TNNT1, PERM1, SMTNL2, CASQ1, MYBPC2, TNNC2, CHRND, SEMA6C, ADSS1, SLN, RPL3L, TCAP, JPH2, MYADML2, TRIM54, MYOT, PRKAG3, CACNA1S, MB,
HJV, SLC25A22, SMCO1, SRL, ATP2A1, DUSP29, TMEM38A, AMPD1, ACTN3, MYPN, CAV3, VGLL2, RYR1, CDH15, MYH2, LRRC14B, MYBPC1, UCP3, MYL1, KBTBD13, MUSTN1, MYL11, APOBEC2, COQ8A, MYF6,
TPM2, KLHL41, PDLIM3, KLHL40, MYOZ3, JPH1, LDB3, TXLNB, PLPP7, ACTN2, TNNC1, CALML6, ASB2, CORO6, RBM24, SPEG, LRRC39, MYO18B, SH3BGR, CKMT2, RAPSN, MYOG, LRRC20, PACSIN3, TNNI1,
TMEM52, CALCRL, SMPX, CLCN1, FXYD1, LMOD2, UNC45B, NRAP, RTN2, MYOM3, SMYD1, ANKRD2, MACROD1, LBX1, NT5C1A, SYNPO2L, SHISA4, OBSCN, PRDM12, MSS51, COX7A1, TCEA3, MTND4P27, MYH1, PPP1R3A,
MYOM1, CSRP3, DES, SGCG, ALPK3, STYXL2, MYOM2, PGM1, LRRC30, ELOVL7, PPP1R3C, CACNB1, MYH7, ASB12, TRDN, DUSP26, TRIM63, SRPK3, PFKM, FHL1, PEBP4, MEOX1, ADPRHL1, MYL3, HSPB6,
CHRNG, GAMT, FBXO40, DCAF6, DYRK1B, CACNG6, SYNPO, AGL, RAMP2, MAMSTR, KLHL31, MYL2, USP13, ART1, FNDC5, IDI2, ABRA, ART3, PFKFB1, CMYA5, FAM8A5P, UBBP3, LRRC2, PTP4A3, ARHGAP10,
IMMP1LP2, HSPB2, DMPK, ZNF106, SLC25A4, EVC2, CAPN3, S100A1, SIX1, CLIC5, SNTA1, PHKA1, YBX3, NEB, NMRK2, SVIL, CA3, BIN1, XIRP2, ASB5, HSPB7, IP6K3, MCTP1, POLR2J, MAPK12,
GYS1, AK1, TACC2, IFI27, SYNPO2, YIPF7, FGFR4, PKIA, RPS26P56, ZNF358, GLI1, KIF1C, OR4A9P, TBX15, ACHE, DDIT4L, CLTCL1, HRC, OR4F14P, KLHL34, REXO1L11P, RPL7P3, P2RX6, ADIRF, MYO18A,
KBTBD12, GRIP2, PPP1R27, KANK3, ZBTB47, PPP1R7, DOK7, PPP1R1A, HLX, CCDC154, HHATL, PKDCC, KLHL30, MYOD1, COL28A1, PLCD4, GPD1L, TRIP10, ADAMTSL1, NOS1, TBX1, RAD23A, ASB15, TTN, SGCD,
DVL1, FYCO1, ABLIM2, DEPTOR, MAST2, CHCHD10, STBD1, CAND2, HSPB8, FLNC, EN1, SLC36A2, PDE4DIP, CCDC166, PRKACA, ADAMTS9, NFE2L1, CYB5R1, EEF1A2, NEXN, ATG101, STK25P1, FABP3, CFL2, RASA4B,
HNRNPABP1, LMCD1, KCNS3, HOXC10, KCNJ11, CHRNA10, CIMIP2B, RPL12P27, MEOX2, TMEM233, TRIM72, PHKG1, KCNJ6, PRSS48, MLIP, CAP2, CPVL, SLC25A12, MFN2, SCN1B, MYOZ2, OR1AA1P, EBF3, SYNM, RXRG
